RIPK4 (receptor interacting serine/threonine kinase 4)
Homo sapiens, KEA3, STRING.bind library

Content: physical partners from STRING

Interacting proteins (196):
ITGB1, CBLC, GAS7, ITGB5, USH2A, PPP1CC, INPP5K, LRRK1, UBE2D2, SYNJ1, NEDD8, MAGI3, SMG1, UBE2D1, CLIP4, PTPRQ, WDR64, CARD10, CUL4B, IGDCC3, PPP4C, PALS1, GRAPL, ITGB7, PRKDC,
ITSN1, UBE2D4, CUL4A, LRRK2, RELB, SH3GL2, UBA52, PDZD2, INS, SHANK1, NTF4, SHANK2, PPP5D1P, RAD23A, ERBB3, CRK, SH2D1B, SH3PXD2B, ISG15, GUK1, UBE2J1, REL, BOLA2, PDZRN4, PI4KA,
UBD, CACUL1, UBBP4, PPP3CC, PPP1CA, UBE2D3, PPP2CA, UBC, CUL2, CASK, RYK, RPS27A, BDNF, MYD88, ATR, APPL1, UBE2C, CHMP3, ITGB8, PIK3C2A, ELOC, UBL4B, NTF3, UBE2T, SKP1,
ITGB2, GRIN1, UBE2E1, UBB, FAU, PPEF2, BARD1, PIK3CD, PALS2, PIDD1, LRGUK, UBL4A, PIK3CB, DNAJC6, DLG4, SH2D1A, CUL1, DLG5, APPL2, CARD11, USP32, UBQLN4, ITGB6, OASL, UBE2K,
PPP3CA, ERBB2, GRAP, MPP7, INPP5D, BTRC, CBL, PIK3C2B, BOLA2B, DVL1, PATJ, PPP2CB, WAS, DNMBP, ITGB3, DLG2, UBQLN3, UBQLN2, CUL5, UBE2E3, CYLD, CARD14, SH3PXD2A, DVL3, NGF,
UBE2E2, MPP4, TRRAP, LRIT1, INPP5E, INPP5B, WDR38, SCAND3, SH3GL3, DVL2, ITGBL1, CUL3, UBE2N, ERBB4, NEDD8-MDP1, PPP6C, DLG1, TADA2B, GRID2IP, INS-IGF2, PIK3CG, RAD23B, FBXW11, PPP1CB, KIF16B,
LNX1, DLG3, PPP3CB, MTOR, MPP1, SGK3, UBL7, HACE1, PIK3CA, ITSN2, SH3GL1, PPP5C, LRP6, WASL, PPEF1, INPP5J, CBLB, PDPK1, INPPL1, MPP3, SLF1, ZFAND4, CORIN, EGFR, BIRC6,
TEP1, SDK2, GRB2, UBQLNL, PIK3C2G, CD4, A1BG-AS1, OCRL, PIK3C3, LRIT3, ITGB4, MPP2, PDZRN3, PI4KB, CRKL, GAK, SYNJ2, GRAP2, TRAF7, UBQLN1, TADA2A
